Gene set: CRYGS
Species: Homo sapiens
Database: Harmonizome dataset Pathway Commons Protein-Protein Interactions
Description: crystallin, gamma S. Crystallins are separated into two classes: taxon-specific, or enzyme, and ubiquitous. The latter class constitutes the major proteins of vertebrate eye lens and maintains the transparency and refractive index of the lens. Since lens central fiber cells lose their nuclei during development, these crystallins are made and then retained throughout life, making them extremely stable proteins. Mammalian lens crystallins are divided into alpha, beta, and gamma families; beta and gamma crystallins are also considered as a superfamily. Alpha and beta families are further divided into acidic and basic groups. Seven protein regions exist in crystallins: four homologous motifs, a connecting peptide, and N- and C-terminal extensions. Gamma-crystallins are a homogeneous group of highly symmetrical, monomeric proteins typically lacking connecting peptides and terminal extensions. They are differentially regulated after early development. This gene encodes a protein initially considered to be a beta-crystallin but the encoded protein is monomeric and has greater sequence similarity to other gamma-crystallins. This gene encodes the most significant gamma-crystallin in adult eye lens tissue. Whether due to aging or mutations in specific genes, gamma-crystallins have been involved in cataract formation. [provided by RefSeq, Jul 2008] (NCBI Entrez Gene Database, 1427)
Link: http://www.ncbi.nlm.nih.gov/gene/1427
Set type: interacting protein
Association: protein-protein associations from low-throughput or high-throughput protein-protein interaction data
Measurement: association by data aggregation

Genes (4):
TINF2, POT1, TERF2IP, CRYAB
